hormone activity (GO:0005179)
Mus musculus, miEAA, GO Annotations indirect mature

microRNAs (42):
mmu-miR-297b-3p, mmu-miR-466b-3p, mmu-miR-335-3p, mmu-miR-466n-3p, mmu-miR-362-5p, mmu-miR-15a-5p, mmu-miR-466e-3p, mmu-miR-669m-3p, mmu-miR-1b-5p, mmu-miR-466p-3p, mmu-miR-101b-3p, mmu-miR-3065-5p, mmu-miR-346-3p, mmu-miR-135b-5p, mmu-miR-466m-3p, mmu-miR-105, mmu-miR-494-3p, mmu-miR-543-3p, mmu-miR-3090-5p, mmu-miR-362-3p, mmu-miR-29b-3p, mmu-miR-3060-3p, mmu-miR-466d-3p, mmu-miR-466i-3p, mmu-miR-124-3p,
mmu-miR-125b-5p, mmu-miR-467g, mmu-miR-466a-3p, mmu-miR-329-3p, mmu-miR-133a-3p, mmu-miR-466c-3p, mmu-miR-96-3p, mmu-miR-664-3p, mmu-miR-18a-5p, mmu-miR-467f, mmu-miR-5128, mmu-miR-1a-3p, mmu-miR-29a-3p, mmu-miR-122-5p, mmu-miR-466f-3p, mmu-miR-466o-3p, mmu-miR-135a-5p
